Organism: Homo sapiens
Source: miEAA, miRPathDB GO Biological process mature

microRNAs (16):
hsa-miR-146a-5p, hsa-miR-324-5p, hsa-miR-34a-5p, hsa-miR-223-3p, hsa-miR-132-3p, hsa-miR-331-3p, hsa-miR-96-5p, hsa-miR-744-5p, hsa-miR-199a-5p, hsa-miR-378a-3p, hsa-miR-451a, hsa-miR-155-5p, hsa-miR-126-3p, hsa-miR-138-5p, hsa-miR-125a-5p, hsa-miR-23a-3p

microRNA set: response to tumor necrosis factor
